# cerebellum

Organism: Danio rerio
Source: FishEnrichr library Anatomy GeneRIF Predicted zscore
Set type: genes predicted for the term from their co-expression with genes already linked to it

Genes (13):
egfl6, fbn3, fgfr2, fras1, frem2a, frem3, lgr4, mef2ca, meis1b, pax3b, ptch2, sgca, slc6a5
